# HLE

Organism: Homo sapiens
Source: Harmonizome dataset GDSC Cell Line Gene Expression Profiles
Set type: cell line
Association: gene-cell line associations by differential expression of gene across cell lines
Measurement: gene expression by microarray

Human lens epithelial cell line. (BRENDA Tissue and Enzyme Source Ontology, BTO_0003072)

High expression (184):
HABP4, EDEM2, CHST3, SLCO4C1, TCF21, RPS6KA3, PCDHA2, CSNK1D, RRAS, WNT5B, NPLOC4, NSFL1C, CX3CL1, CSDC2, CHMP6, IP6K1, HYAL2, PCDHB8, VCAM1, COL21A1, NRSN2, DPF2, ERF, BCO1, ILK,
NAA40, B4GALT7, TAOK2, IFI35, SLC2A2, MAT1A, B9D1, ARL2, SMARCC2, AMDHD2, GLT8D1, TSPAN6, RBPMS, FTO, PPP1R3C, CALCOCO1, MAP3K12, CHST7, KIRREL1, CUL7, NSUN7, GRIK3, AANAT, GAGE3, TULP3,
BMP5, ATRNL1, AP2A2, CFH, PON2, SORBS3, SLC22A3, HCFC1R1, DUSP3, SEMA3E, FZD2, RBM15B, JADE1, MEPE, CDC42, OLFML1, GAGE7, SUOX, MRPL12, PTPRG, GALK1, BAD, SOX1, GRB14, TFE3,
PEX10, HGS, PROCR, LLGL2, TBC1D17, MAP7D1, FOXK2, STAT3, PHACTR4, PADI2, EIF4A3, FN3KRP, PTGER2, TAPBPL, CA11, MACF1, HOXC8, CTDSP2, CDC25B, PCDHB13, RXRB, NRTN, BTRC, ADRA1B, OR1A1,
ARSA, TMBIM4, HS1BP3, ADD1, ARHGAP26, MICAL3, SOHLH2, SLC17A3, GNL1, ARL3, SGSH, ADGRL2, KBTBD4, LRRC20, ORAI3, INO80B, IFI6, COL18A1, RALBP1, PPME1, VPS16, RYBP, LGALS3BP, MAPK7, PPP2R5D,
PHLDB1, XCL1, PLEKHA5, PAX2, SLC2A4RG, KCNB1, EI24, FAM53C, FKRP, CEP250, ADGRE1, FZD4, PLAU, TKT, SLC61A1, NF2, BCKDK, GFER, PSAP, AGBL2, MFAP2, ORMDL2, NDUFC1, CRYBA4, B3GNT1,
KLHL4, MID1, CEP131, CBX6, HLF, TAS2R8, HBE1, ZBTB44, RMND5B, GNPDA1, SAP30BP, ZBTB20, LRIT1, TARBP2, BTBD8, SERPING1, CHD9, CAPZB, RSPH14, WDR13, BRMS1, EPHA5, ADH1A, CD2BP2, ZDHHC24,
ARMC7, RNF17, PFDN1, FAM89B, DAPK1, ATP10A, ERCC1, NRG2, VPS11

Low expression (124):
- FAM53B (family with sequence similarity 53 member B)
- ZBTB1 (zinc finger and BTB domain containing 1)
- HMGB3P1 (high mobility group box 3 pseudogene 1)
- ATP8A2 (ATPase phospholipid transporting 8A2)
- GNAO1 (G protein subunit alpha o1)
- BPGM (bisphosphoglycerate mutase)
- CYP1A2 (cytochrome P450 family 1 subfamily A member 2)
- SRI (sorcin)
- NT5C (5', 3'-nucleotidase, cytosolic)
- TGDS (TDP-glucose 4,6-dehydratase)
- RCBTB2 (RCC1 and BTB domain containing protein 2)
- UMPS (uridine monophosphate synthetase)
- PER2 (period circadian regulator 2)
- GALK2 (galactokinase 2)
- LMTK2 (lemur tail kinase 2)
- WDR26 (WD repeat domain 26)
- ZKSCAN7 (zinc finger with KRAB and SCAN domains 7)
- SLC39A4 (solute carrier family 39 member 4)
- SAA4 (serum amyloid A4, constitutive)
- IDH3A (isocitrate dehydrogenase (NAD(+)) 3 catalytic subunit alpha)
- MAP2K1 (mitogen-activated protein kinase kinase 1)
- PCID2 (PCI domain containing 2)
- SMYD2 (SET and MYND domain containing 2)
- NCBP1 (nuclear cap binding protein subunit 1)
- TRIB2 (tribbles pseudokinase 2)
- CDC45 (cell division cycle 45)
- MYCBP2 (MYC binding protein 2)
- DTWD1 (DTW motif tRNA-uridine aminocarboxypropyltransferase 1)
- TRIM31 (tripartite motif containing 31)
- EPM2A (EPM2A glucan phosphatase, laforin)
- TARS1 (threonyl-tRNA synthetase 1)
- CCDC28A (coiled-coil domain containing 28A)
- PYCR1 (pyrroline-5-carboxylate reductase 1)
- TUBGCP3 (tubulin gamma complex component 3)
- MYB (MYB proto-oncogene, transcription factor)
- CD320 (CD320 molecule)
- ELSPBP1 (epididymal sperm binding protein 1)
- ASS1 (argininosuccinate synthase 1)
- SLC7A5 (solute carrier family 7 member 5)
- CLK3 (CDC like kinase 3)
- AP1G2 (adaptor related protein complex 1 subunit gamma 2)
- GRM7 (glutamate metabotropic receptor 7)
- PPP2R5C (protein phosphatase 2 regulatory subunit B'gamma)
- ARHGAP25 (Rho GTPase activating protein 25)
- PPM1D (protein phosphatase, Mg2+/Mn2+ dependent 1D)
- CCNT2 (cyclin T2)
- MYH14 (myosin heavy chain 14)
- AGFG1 (ArfGAP with FG repeats 1)
- PILRA (paired immunoglobin like type 2 receptor alpha)
- VPS26C (VPS26 endosomal protein sorting factor C)
- ATG4A (autophagy related 4A cysteine peptidase)
- DCN (decorin)
- GNPAT (glyceronephosphate O-acyltransferase)
- LY6G6C (lymphocyte antigen 6 family member G6C)
- RRN3 (RNA polymerase I transcription factor RRN3)
- SLC35A5 (solute carrier family 35 member A5)
- RCOR3 (REST corepressor 3)
- CHCHD3 (coiled-coil-helix-coiled-coil-helix domain containing 3)
- CAB39 (calcium binding protein 39)
- CUL4A (cullin 4A)
- CLDN3 (claudin 3)
- ARHGEF7 (Rho guanine nucleotide exchange factor 7)
- GUF1 (GTP binding elongation factor GUF1)
- NSG1 (neuronal vesicle trafficking associated 1)
- SH3YL1 (SH3 and SYLF domain containing 1)
- MOAP1 (modulator of apoptosis 1)
- SLTM (SAFB like transcription modulator)
- GRIK5 (glutamate ionotropic receptor kainate type subunit 5)
- CEACAM4 (CEA cell adhesion molecule 4)
- ATP6V0A2 (ATPase H+ transporting V0 subunit a2)
- ANAPC10 (anaphase promoting complex subunit 10)
- MRPL3 (mitochondrial ribosomal protein L3)
- HERC1 (HECT and RLD domain containing E3 ubiquitin protein ligase family member 1)
- ASNS (asparagine synthetase (glutamine-hydrolyzing))
- NOTCH4 (notch receptor 4)
- NOL10 (nucleolar protein 10)
- UCP2 (uncoupling protein 2)
- AQR (aquarius intron-binding spliceosomal factor)
- TM9SF2 (transmembrane 9 superfamily member 2)
- TBX10 (T-box transcription factor 10)
- CD1A (CD1a molecule)
- LRFN4 (leucine rich repeat and fibronectin type III domain containing 4)
- NNAT (neuronatin)
- MDH2 (malate dehydrogenase 2)
- IFRD1 (interferon related developmental regulator 1)
- ARHGEF10 (Rho guanine nucleotide exchange factor 10)
- UGGT1 (UDP-glucose glycoprotein glucosyltransferase 1)
- RANBP17 (RAN binding protein 17)
- SYNJ1 (synaptojanin 1)
- ACTL6A (actin like 6A)
- ALS2CL (ALS2 C-terminal like)
- MCCC1 (methylcrotonyl-CoA carboxylase subunit 1)
- ACAP2 (ArfGAP with coiled-coil, ankyrin repeat and PH domains 2)
- STK24 (serine/threonine kinase 24)
- HAL (histidine ammonia-lyase)
- UBE2D3 (ubiquitin conjugating enzyme E2 D3)
- NMB (neuromedin B)
- TMEM131 (transmembrane protein 131)
- RB1 (RB transcriptional corepressor 1)
- ATR (ATR checkpoint kinase)
- SCRN3 (secernin 3)
- LOC647070
- F3 (coagulation factor III, tissue factor)
- NDUFA7 (NADH:ubiquinone oxidoreductase subunit A7)
- COMMD8 (COMM domain containing 8)
- APOLD1 (apolipoprotein L domain containing 1)
- DNAJC3 (DnaJ heat shock protein family (Hsp40) member C3)
- C1QTNF3 (C1q and TNF related 3)
- MTO1 (mitochondrial tRNA translation optimization 1)
- ST6GALNAC2 (ST6 N-acetylgalactosaminide alpha-2,6-sialyltransferase 2)
- MRPL44 (mitochondrial ribosomal protein L44)
- COG2 (component of oligomeric golgi complex 2)
- FASTKD1 (FASTK mitochondrial RNA regulator 1)
- GATA2 (GATA binding protein 2)
- EDAR (ectodysplasin A receptor)
- F12 (coagulation factor XII)
- SRP9 (signal recognition particle 9)
- CHRNA10 (cholinergic receptor nicotinic alpha 10 subunit)
- ICOSLG (inducible T cell costimulator ligand)
- PLEKHB2 (pleckstrin homology domain containing B2)
- SCGB1A1 (secretoglobin family 1A member 1)
- LTC4S (leukotriene C4 synthase)
- PRSS3P2 (PRSS3 pseudogene 2)
- TAF2 (TATA-box binding protein associated factor 2)
